GO term: cellular response to estrogen stimulus
Species: Macaca mulatta
Database: Gene Ontology annotations
Description: Any process that results in a change in state or activity of a cell (in terms of movement, secretion, enzyme production, gene expression, etc.) as a result of stimulus by an estrogen, C18 steroid hormones that can stimulate the development of female sexual characteristics.
Identifier: GO:0071391
Synonyms: cellular response to oestrogen stimulus
Parent terms: is a cellular response to hormone stimulus; is a response to estrogen
Aspect: biological process
Evidence codes: IBA biological aspect of ancestor; IEA electronic annotation; ISS sequence or structural similarity

Genes annotated directly (2):
- ESR1 (estrogen receptor 1): involved in, IBA
- PELP1 (proline, glutamate and leucine rich protein 1): involved in, IEA; ISS

Genes annotated directly: involved in, IEA (12):
CDK12 TRIM24 WBP2 SFRP1 AR SFR1 ARID5A RARA SERPINB9 CRHBP BCAS3 CLDN18
